Structure: MSpp
Species: Caenorhabditis elegans
Database: Alliance of Genome Resources curated wild-type expression
Description: embryonic cell
Identifier: WBbt:0006255
Parent terms: is a embryonic cell

Genes expressed here (25):
- ceh-51 (Homeobox protein ceh-51): (Nematoda Life Stage, in situ reporter) PMID:19605496
- egl-18 (Putative transcription factor egl-18): (Nematoda Life Stage, in situ reporter) PMID:11532911
- elt-6 (Transcription factor elt-6): (Nematoda Life Stage, in situ reporter) PMID:11532911
- gsr-1 (Glutathione reductase, mitochondrial): (Nematoda Life Stage, in situ reporter) PMID:27117030
- hlh-1 (Myoblast determination protein 1 homolog): (Nematoda Life Stage, immunohistochemistry) PMID:2175254; (Nematoda Life Stage, in situ reporter) PMID:18587405
- hlh-25 (Helix-loop-helix protein 25): (Nematoda Life Stage, in situ reporter) PMID:15935776
- hlh-27 (BHLH domain-containing protein): (Nematoda Life Stage, in situ reporter) PMID:15935776
- inx-3 (Innexin-3): (Nematoda Life Stage, immunohistochemistry) PMID:12679112
- med-1 (GATA-type domain-containing protein): (Nematoda Life Stage, in situ reporter) PMID:11463373
- mes-3 (Polycomb protein mes-3): (Nematoda Life Stage, immunohistochemistry) PMID:11729149
- mrg-1 (Mortality factor related protein 1): (Nematoda Life Stage, immunohistochemistry) PMID:17215300
- ngn-1 (Helix-loop-helix protein ngn-1): (Nematoda Life Stage, in situ reporter) PMID:32273286
- nhr-2 (Nuclear hormone receptor family member nhr-2): (Nematoda Life Stage, immunohistochemistry) PMID:9133437
- nit-1 (CN hydrolase domain-containing protein): (Nematoda Life Stage, in situ reporter) PMID:15581881
- plp-1 (Transcriptional activator plp-1): (Nematoda Life Stage, immunohistochemistry) PMID:19084000
- scc-1 (Sister chromatid cohesion protein 1): (Nematoda Life Stage, immunohistochemistry) PMID:12808038
- sdz-1 (Skn-1 dependent zygotic transcript 1 protein): (Nematoda Life Stage, in situ reporter) PMID:15581881
- sdz-31 (SKN-1 Dependent Zygotic transcript): (Nematoda Life Stage, in situ reporter) PMID:15581881
- sdz-33 (F-box associated domain-containing protein sdz-33): (Nematoda Life Stage, in situ reporter) PMID:15581881
- sdz-36 (SKN-1 Dependent Zygotic transcript): (Nematoda Life Stage, in situ reporter) PMID:15581881
- sdz-38 (C2H2-type domain-containing protein): (Nematoda Life Stage, in situ reporter) PMID:15581881
- sdz-4 (F-box domain-containing protein): (Nematoda Life Stage, in situ reporter) PMID:15581881
- sun-1 (Sun domain-containing protein 1): (Nematoda Life Stage, immunohistochemistry) PMID:15100407
- tbx-35 (T-box transcription factor tbx-35): (Nematoda Life Stage, in situ reporter) PMID:15581881
- unc-40 (Netrin receptor unc-40): (Nematoda Life Stage, in situ reporter) PMID:8861903
